Epithelial discoidin domain receptor 1 (DDR1)
Therapeutic Target Database, patented-recorded target

Gene: DDR1
Synonyms: Tyrosine-protein kinase CAK; Tyrosine kinase DDR; TRKE; TRK E; RTK6; Protein-tyrosine kinase RTK-6; Protein-tyrosine kinase 3A; PTK3A; NTRK4; NEP; Mammary carcinoma kinase 10; MCK-10; HGK2; Epithelial discoidin domain-containing receptor 1; EDDR1; Discoidin receptor tyrosine kinase; Cell adhesion kinase; CD167a; CD167 antigen-like family member A
Class: Kinase
EC number: EC 2.7.10.1
Function: Collagen binding triggers a signaling pathway that involves SRC and leads to the activation of MAP kinases. Regulates remodeling of the extracellular matrix by up-regulation of the matrix metalloproteinases MMP2, MMP7 and MMP9, and thereby facilitates cell migration and wound healing. Required for normal blastocyst implantation during pregnancy, for normal mammary gland differentiation and normal lactation. Required for normal ear morphology and normal hearing. Promotes smooth muscle cell migration, and thereby contributes to arterial wound healing. Also plays a role in tumor cell invasion. Phosphorylates PTPN11. Tyrosine kinase that functions as cell surface receptor for fibrillar collagen and regulates cell attachment to the extracellular matrix, remodeling of the extracellular matrix, cell migration, differentiation, survival and cell proliferation.

Drugs by highest clinical status
Patented: US9567304, Compound N-9 (inhibitor); US9156852, 83 (inhibitor); US9695118, 8 (inhibitor); NG7 (inhibitor); US9567304, Compound F-54 (inhibitor); VAPBGCRAUJRZPO-UHFFFAOYSA-N (inhibitor); BDBM50080408 (inhibitor); US9695118, 4 (inhibitor)
Investigative: PMID23521020C7k (inhibitor)
